Gene list: down regulated in Sw620 TR
Species: Homo sapiens
Database: Enrichr library Enrichr Users Contributed Lists 2020
Set type: gene lists contributed by users
Resource: https://maayanlab.cloud/Enrichr

Genes (170):
ACIN1, ACSS2, ADAM9, ADNP, AGFG1, AJUBA, AMPD2, ANLN, APIP, APTX, ARHGAP32, ARHGEF12, ARPC5L, ASCL2, ATXN2L, BRCA1, BUB1, CAD, CAMSAP1, CARHSP1, CCDC6, CCNK, CDK1, CDK12, CDK13,
CDK2, CDK7, CHAMP1, CHMP2B, CLASP2, CNOT12, CSNK1E, CTNNB1, DBN1, DBR1, DCP1A, DDA1, DENR, DFFA, DNM1, DOCK4, DTD1, EDC4, EIF4B, ERCC6L, EVPL, FOXK2, FTH1, G3BP1, GCFC2,
GCOM1, GEMIN8, GPRIN1, GTF2I, HDAC4, HIRIP3, HSPB1, HTATSF1, IRF2BP2, IRF2BPL, IRS2, JMJD1C, KIF15, KIF21A, LEO1, LIG1, LMNA, LMNB1, LMNB2, LMO7, LRRFIP2, LSR, LUC7L, MADD, MAP4,
MARCKSL1, MARK2, MCM2, MCM3, MCM4, MEF2A, MLF2, MSH6, MTCL2, MYH9, MYZAP, N4BP1, NCOA3, NDC1, NELFE, NIPBL, NMT1, NPM1, NUCKS1, NUFIP2, NUP210, NUP35, OTUD5, PAGR1, PAK2,
PARN, PCF11, PEA15, PGRMC1, PHLDB1, PHRF1, PLEKHA5, POLD3, POLR2M, PPFIBP1, PRPF38B, PTDSS2, PTOV1, PTPN12, R3HDM1, RANBP2, RANBP3, RAVER1, RBM14, RBM14-RBM4, RBM5, RGS14, RIF1, RIOK2, ROBO1,
RPS27, SIRT1, SLC12A7, SLC38A1, SMARCC2, SPECC1L, SPTAN1, SPTBN1, SRRM1, SRRM2, SRRT, SRSF1, SRSF2, SRSF6, SSB, STK11IP, STMN1, STRIP1, SYAP1, TAOK1, TBC1D10B, TCEAL1, TCOF1, THOC2, TIPIN,
TJP2, TLE3, TMPO, TPTEP2-CSNK1E, TRIT1, U2AF2, UNG, USP39, USP8, WDR44, WDR62, WDR77, WFS1, WWP2, YBX1, YY1, ZC3H4, ZMYM3, ZNF638, ZNF687
